Gene list: Human mastadenovirus B single-stranded DNA-binding protein (gene: E2A)
Species: Homo sapiens
Database: Enrichr library Virus-Host PPI P-HIPSTer 2020
Set type: human proteins that interact, or are predicted to interact, with a virus or viral protein
Resource: http://phipster.org/

Genes (33):
UBD, YWHAH, STAT1, SRC, ATM, NPM1, YWHAG, FN1, UBC, EZR, CDK2, CTNNB1, ESR1, YWHAB, H2BC21, GSK3B, YWHAE, TCERG1, PSMD1, EP300, YWHAZ, H4C1, CDC23, HSP90AB1, YWHAQ,
SFN, APP, CHERP, ABL1, MSN, CSNK2A1, PRPF40A, GRB2
